abnormal prostate gland epithelium morphology
Mus musculus (genes given as human orthologs), Harmonizome dataset MPO Gene-Phenotype Associations

any structural anomaly of the prostate epithelium (Mammalian Phenotype Ontology, MP_0001168)

Link: http://www.informatics.jax.org/searches/Phat.cgi?id=MP:0001168
Set type: phenotype
Association: gene-phenotype associations from phenotyping studies of knockout mice
Measurement: association by various assays depending on phenotype

Genes (13):
- ACP3 (acid phosphatase 3)
- EAF2 (ELL associated factor 2)
- ESR2 (estrogen receptor 2)
- MXI1 (MAX interactor 1, dimerization protein)
- NKX3-1 (NK3 homeobox 1)
- NRTN (neurturin)
- PRLR (prolactin receptor)
- PSAP (prosaposin)
- PTEN (phosphatase and tensin homolog)
- RLN1 (relaxin 1)
- SERPINF1 (serpin family F member 1)
- STAT5A (signal transducer and activator of transcription 5A)
- WDR77 (WD repeat domain 77)
